GO term: regulation of respiratory burst
Species: Gallus gallus
Database: Gene Ontology annotations
Description: Any process that modulates the rate frequency or extent of a phase of elevated metabolic activity, during which oxygen consumption increases; this leads to the production, by an NADH dependent system, of hydrogen peroxide (H2O2), superoxide anions and hydroxyl radicals.
Identifier: GO:0060263
Parent terms: is a regulation of metabolic process
Regulates: regulates respiratory burst
Child terms with annotated genes: regulation of respiratory burst involved in inflammatory response (1); positive regulation of respiratory burst (2); negative regulation of respiratory burst (1)
Aspect: biological process
Evidence codes: IEA electronic annotation

Genes annotated directly (2):
- RAC1 (ras-related C3 botulinum toxin substrate 1 (rho family, small GTP binding protein Rac1)): involved in, IEA
- NOXA1 (NADPH oxidase activator 1): involved in, IEA

Further genes annotated to more specific terms (3):
A0A8V0ZVA9 JCHAIN INSR
